ventral cord neuron(WBbt:0005300)
Caenorhabditis elegans, WormEnrichr library Anatomic Associations WormBase 2018

Set type: genes associated with an anatomical structure

Genes (305):
aak-2, aakg-4, aakg-5, abl-1, acc-4, ace-2, acr-12, acr-14, acr-15, acr-21, acr-8, ags-3, angl-1, ant-1.3, ant-1.4, apl-1, asna-1, atg-13, avr-14, avr-15, bas-1, baz-2, bec-1, bli-4, blmp-1,
bnc-1, C01G6.4, C33D9.6, cam-1, cat-1, cca-1, cdh-3, cdh-4, cdk-4, ced-10, ceh-12, ceh-13, ceh-17, ceh-20, cfi-1, cho-1, clec-38, clh-3, cnx-1, coq-8, cpx-1, crim-1, cts-1, cul-5, cwn-1,
cwn-2, cyd-1, cyn-16, daf-1, daf-12, daf-3, daf-4, daf-41, dbl-1, ddr-1, del-1, dgk-1, dhhc-4, dmd-6, dop-1, dop-3, dre-1, dsh-1, dyb-1, eat-6, efn-2, egl-18, egl-19, egl-21, egl-30,
egl-4, egl-46, egl-8, elt-1, eor-1, exc-7, F08G12.1, F23H11.4, feh-1, flp-11, flp-12, flp-18, flp-3, fmi-1, fntb-1, fos-1, frpr-18, gab-1, gbas-1, gcy-28, gei-8, glb-1, glb-10, glb-13, glb-14,
glb-17, glb-18, glb-20, glb-21, glb-22, glb-23, glb-24, glb-25, glb-27, glb-28, glb-29, glb-3, glb-30, glb-32, glb-33, glb-4, glb-5, glb-6, glb-9, glp-1, glr-5, gnrr-1, gon-1, gpa-12, gpn-1,
grk-2, hlh-13, hlh-3, ida-1, ifa-3, ife-4, ins-11, ins-4, kal-1, kcc-2, kcnl-2, kin-1, klp-4, kvs-1, lag-2, lect-2, let-418, let-7, lev-8, lgc-37, lgc-46, lgc-55, lgg-1, lin-11, lin-12,
lin-14, lin-29, lin-36, lin-39, lin-41, lis-1, lnp-1, lron-9, mab-21, mab-5, madd-4, mdl-1, mec-12, mec-15, mec-6, memo-1, mig-1, mig-10, mig-13, miz-1, mnm-2, mod-1, mom-2, mua-6, nca-2,
nck-1, ndk-1, nhr-60, nhr-64, nhr-67, nkb-1, nkcc-1, nlg-1, nlp-11, nlp-14, nlp-15, nlp-3, nlp-7, nlp-9, nmy-2, npr-1, npr-3, nra-1, nrx-1, ntc-1, nud-2, otub-1, pag-3, pak-1, paqr-2,
parg-1, pdf-1, pef-1, pfk-1.1, phip-1, plc-1, plr-1, plx-1, pnc-1, ppk-3, pqe-1, prkl-1, pry-1, ptc-3, ptl-1, ptps-1, puf-8, rab-5, rep-1, ret-1, rgs-2, rhgf-1, rhy-1, rig-4, rig-6,
rpm-1, rsbp-1, sad-1, sax-3, scrm-3, sdn-1, sel-8, ser-1, sfrp-1, sgk-1, skat-1, sma-9, smi-1, snr-5, sop-3, sra-11, sra-36, svh-5, swsn-4, syg-1, tax-6, tba-1, tba-8, tba-9, tbc-8,
tiam-1, tmc-1, tom-1, top-1, tph-1, tsp-7, ttx-7, twk-13, twk-30, twk-40, twk-43, twk-7, ubq-2, uev-1, uev-3, unc-1, unc-103, unc-108, unc-129, unc-16, unc-17, unc-18, unc-2, unc-25, unc-26,
unc-3, unc-32, unc-4, unc-40, unc-41, unc-42, unc-46, unc-47, unc-50, unc-53, unc-55, unc-59, unc-6, unc-61, unc-62, unc-63, unc-7, unc-77, unc-79, unc-80, unc-9, usp-46, vab-15, vab-7, vang-1,
wdr-5.1, xnp-1, zag-1, ZK792.1, ZK829.7
